cadmium ion binding
Sus scrofa, Gene Ontology annotations

Binding to a cadmium ion (Cd).

Identifier: GO:0046870
Synonyms: cadmium binding; Cd ion binding
Parent terms: is a transition metal ion binding
Aspect: molecular function
Evidence codes: IEA electronic annotation; ISS sequence or structural similarity

Genes annotated directly (2):
- PRM2 (protamine 2): enables, IEA
- MT3 (metallothionein 3): enables, ISS
